Organism: Homo sapiens
Source: Harmonizome dataset WikiPathways Pathways 2024
Set type: pathway
Association: protein-pathway associations from curated pathways
Measurement: association by literature curation

Genes (72):
ACTN4 AGRN AKT1 CAMK2B CD151 CD2AP CD80 CDH2 CDKN1A CDKN1B CDKN1C CLDN1 COL4A3 COL4A4 COL4A5 CR1 CTNNB1 CTSL DAG1 DKK1 DNM1 FAT1 FYN ILK INF2
IRF6 ITGA3 ITGAV ITGB1 ITGB3 ITGB4 JAG1 KIRREL2 KIRREL3 KRT8 LAMA5 LAMB2 LIMS1 LMX1B LRP5 LRP6 MKI67 MME MYH9 MYO1E NCK1 NOTCH1 NPHS1 NPHS2 PARVA
PAX2 PCNA PLAUR PLCE1 PLCG1 PODXL PTK2 PTPRO SCARB2 SMARCAL1 SYNPO TGFB1 TLN1 TLR4 TRPC6 UTRN VCL VIM VTN WNT1 WT1 YWHAQ

Gene list: Primary focal segmental glomerulosclerosis FSGS
Link: https://www.wikipathways.org/pathways/WP2572.html
